# POU2AF2 (POU class 2 homeobox associating factor 2)

Organism: Homo sapiens
Source: TransmiR v3, ChIP-seq

Level 1: binding at a predicted promoter (54):
hsa-mir-10392, hsa-mir-10396a, hsa-mir-11181, hsa-mir-12136, hsa-mir-1233-2, hsa-mir-1284, hsa-mir-1305, hsa-mir-139, hsa-mir-29a, hsa-mir-29b-1, hsa-mir-30b, hsa-mir-30d, hsa-mir-3140, hsa-mir-3143, hsa-mir-3186, hsa-mir-325, hsa-mir-3648-2, hsa-mir-3666, hsa-mir-3678, hsa-mir-384, hsa-mir-3973, hsa-mir-4323, hsa-mir-4452, hsa-mir-4487, hsa-mir-4513,
hsa-mir-4530, hsa-mir-455, hsa-mir-4644, hsa-mir-4674, hsa-mir-4676, hsa-mir-4687, hsa-mir-4733, hsa-mir-4746, hsa-mir-4748, hsa-mir-4753, hsa-mir-4757, hsa-mir-4768, hsa-mir-4802, hsa-mir-5011, hsa-mir-5088, hsa-mir-5089, hsa-mir-548aw, hsa-mir-638, hsa-mir-6738, hsa-mir-6784, hsa-mir-6793, hsa-mir-6799, hsa-mir-6800, hsa-mir-765, hsa-mir-802,
hsa-mir-8070, hsa-mir-8485, hsa-mir-9-1, hsa-mir-9-2

Level 2: binding at a promoter supported by high-throughput data (52):
- hsa-let-7f-2
- hsa-mir-1255b-2
- hsa-mir-1290
- hsa-mir-1292
- hsa-mir-1294
- hsa-mir-1304
- hsa-mir-138-1
- hsa-mir-1909
- hsa-mir-210
- hsa-mir-30c-1
- hsa-mir-30e
- hsa-mir-3193
- hsa-mir-3611
- hsa-mir-3922
- hsa-mir-3944
- hsa-mir-4438
- hsa-mir-4485
- hsa-mir-4523
- hsa-mir-4639
- hsa-mir-4642
- hsa-mir-4646
- hsa-mir-4651
- hsa-mir-4655
- hsa-mir-4673
- hsa-mir-4684
- hsa-mir-4695
- hsa-mir-4749
- hsa-mir-4750
- hsa-mir-4755
- hsa-mir-4793
- hsa-mir-554
- hsa-mir-555
- hsa-mir-5585
- hsa-mir-578
- hsa-mir-6125
- hsa-mir-641
- hsa-mir-648
- hsa-mir-6751
- hsa-mir-6755
- hsa-mir-6766
- hsa-mir-6769a
- hsa-mir-6791
- hsa-mir-6797
- hsa-mir-6832
- hsa-mir-6838
- hsa-mir-6848
- hsa-mir-6857
- hsa-mir-7106
- hsa-mir-7111
- hsa-mir-766
- hsa-mir-885
- hsa-mir-98
